TRAPP complex
Homo sapiens, miEAA, miRPathDB GO Cellular component mature

microRNAs (3):
- hsa-miR-3126-5p
- hsa-miR-4762-5p
- hsa-miR-6875-5p
